3-chloroallyl aldehyde dehydrogenase activity
Gallus gallus, Gene Ontology annotations

Catalysis of the reaction: 3-chloroallyl aldehyde + H2O = 2 H+ + 2 e- + 3-chloroacrylic acid.

Identifier: GO:0004028
Parent terms: is a oxidoreductase activity, acting on the aldehyde or oxo group of donors, NAD or NADP as acceptor
Aspect: molecular function
Evidence codes: IBA biological aspect of ancestor; IEA electronic annotation

Genes annotated directly (2):
- ALDH1A2 (aldehyde dehydrogenase 1 family member A2): enables, IEA
- ALDH3A2 (aldehyde dehydrogenase 3 family member A2): enables, IBA
